# lipid transport involved in lipid storage

Organism: Bos taurus
Source: Gene Ontology annotations
Aspect: biological process
Evidence codes: IEA electronic annotation

The directed movement of lipids into cells that is part of their accumulation and maintenance.

Genes annotated directly (1):
- APOE (apolipoprotein E): involved in, IEA

Identifier: GO:0010877
Parent terms: is a lipid transport; part of lipid storage
